# MP_ABSENT_PRIMITIVE_NODE

Organism: Mus musculus
Source: MSigDB 2026.2.Mm, Mammalian Phenotype Ontology

absence of the regional thickening of cells at the rostral tip of the vertebrate primitive streak through which gastrulating cells migrate anteriorally to form tissues in the future head and neck; this region organizes the formation of the three embryonic layers and establishes the longitudinal axis and the polarity of the embryo

Members (65):
2310011J03Rik Actr8 Amn Ap2s1 B4gat1 Bcs1l Borcs6 Casc3 Ccdc59 Cenpo Clpx Ddx59 Dolk Eipr1 Elof1 Eomes Fastkd5 Fgf8 Foxa2 Foxh1 Glrx3 Hars2 Hlcs Htt Ipo11
Isca1 Lefty2 Mars2 Mixl1 Mob4 Mrpl22 Mrpl3 Mrpl44 Mrps18c Mrps22 Mtpap Mtx2 Nars2 Ndufa11 Ndufa9 Ndufs8 Nodal Nsd1 Pkm Pofut2 Rab11a Rps6ka6 Sall4 Sdhaf2 Ska2
Smad2 Sptssa Strn3 T Taf13 Timm22 Tomm70a Tpk1 Trit1 Ube2m Washc4 Wdr25 Wnt3 Ylpm1 Zic3

Exact source: MP:0009331
